establishment of melanosome localization (GO:0032401)
Danio rerio, FishEnrichr library GO Biological Process 2018

Set type: genes annotated to a Gene Ontology biological process

Genes (29):
rab27b, rab27a, bbip1, bbs2, rab8a, prickle2b, bbs5, rab11a, cep131, rab3ip, ippk, rab11ba, ttc8, mkks, rab11al, exoc5, cct2, bbs7, inpp5e, bbs4, inpp5b, si:dkey-242e21, arl6, ift122, bbs1,
rab11bb, ocrl, trim32, cdc42
